phentolamine
Homo sapiens, DSigDB

Evidence: PubChem bioassay activity

Targets (4):
- CYP2C19 (cytochrome P450 family 2 subfamily C member 19)
- CYP2D6 (cytochrome P450 family 2 subfamily D member 6 (gene/pseudogene)): Potency 0.7943 uM
- ESR2 (estrogen receptor 2)
- HTR1A (5-hydroxytryptamine receptor 1A)
